spermidine binding
Bos taurus, Gene Ontology annotations

Binding to spermidine, N-(3-aminopropyl)-1,4-diaminobutane.

Identifier: GO:0019809
Parent terms: is a polyamine binding; is a cation binding
Aspect: molecular function
Evidence codes: IBA biological aspect of ancestor

Genes annotated directly (1):
- SAT1 (spermidine/spermine N1-acetyltransferase 1): enables, IBA
